# Epileptic Seizures

Organism: Homo sapiens
Source: DisGeNET, all sources
Class: Disease or Syndrome

Score 0.3 or more (101):
BDNF, IL1B, IL6, LETM1, PVALB, CDKL5, SLC12A5, ALPL, CHRNA4, CNR1, LEP, MECP2, NGFR, NPY, PTGS2, REST, SYN2, HCN1, ABAT, ACAT1, ACHE, ADCYAP1, ADORA2A, ADRA1B, AGT,
ALAD, APEX1, APOE, ATP7A, BCHE, CAT, CCK, CHAT, CHRM1, CHRNA3, CHRNA5, CHRNA7, CHRNB4, CLU, ABCC2, CRH, CYP11A1, DRD1, DRD2, DRD3, FAAH, FGF2, FOXG1, FOS, GABRA5,
GAD2, GAMT, GNB3, GRIK1, HTR1A, HTR1B, IDH2, IFNB1, IMPA1, INS, KCNA2, KCNJ11, KCNQ2, MT3, NGF, NOS1, NOS2, OPRK1, OPRM1, OXT, PAM, PDYN, POLG, POMC, PRKCD,
SLC1A1, SLC2A1, SLC6A1, SLC6A2, SLC8A1, SLC8A3, SOD2, SST, SSTR2, TBCD, TCF4, TRH, TSC1, TSC2, SLC30A1, MPDZ, NRP2, SIGMAR1, PNKP, GHRL, RBFOX1, CNNM2, PLPPR1, SLC17A7, MIB1,
PIGM

Score 0.1 to 0.3 (1):
- ABCB1 (ATP binding cassette subfamily B member 1)

Score below 0.1, mostly text-mined (148):
- SCN1A (sodium voltage-gated channel alpha subunit 1)
- NFE2L2 (NFE2 like bZIP transcription factor 2)
- PCMT1 (protein-L-isoaspartate (D-aspartate) O-methyltransferase)
- LGI1 (leucine rich glioma inactivated 1)
- GABPA (GA binding protein transcription factor subunit alpha)
- GRIA1 (glutamate ionotropic receptor AMPA type subunit 1)
- GRIN2B (glutamate ionotropic receptor NMDA type subunit 2B)
- GRM7 (glutamate metabotropic receptor 7)
- HMGB1 (high mobility group box 1)
- HSPA4 (heat shock protein family A (Hsp70) member 4)
- IDH1 (isocitrate dehydrogenase (NADP(+)) 1)
- PRL (prolactin)
- PSEN1 (presenilin 1)
- SCN8A (sodium voltage-gated channel alpha subunit 8)
- TLR4 (toll like receptor 4)
- JRK (Jrk helix-turn-helix protein)
- TLE5 (TLE family member 5, transcriptional modulator)
- AGER (advanced glycosylation end-product specific receptor)
- ALB (albumin)
- ALOX15 (arachidonate 15-lipoxygenase)
- AQP4 (aquaporin 4)
- ATP1A2 (ATPase Na+/K+ transporting subunit alpha 2)
- ATP1A3 (ATPase Na+/K+ transporting subunit alpha 3)
- BAD (BCL2 associated agonist of cell death)
- BRAF (B-Raf proto-oncogene, serine/threonine kinase)
- CACNA1A (calcium voltage-gated channel subunit alpha1 A)
- CACNB4 (calcium voltage-gated channel auxiliary subunit beta 4)
- CALCA (calcitonin related polypeptide alpha)
- RUNX2 (RUNX family transcription factor 2)
- CD36 (CD36 molecule (CD36 blood group))
- CNP (2',3'-cyclic nucleotide 3' phosphodiesterase)
- CPA1 (carboxypeptidase A1)
- CSF2 (colony stimulating factor 2)
- DNM1 (dynamin 1)
- EEF2 (eukaryotic translation elongation factor 2)
- EGFR (epidermal growth factor receptor)
- EGR1 (early growth response 1)
- EPO (erythropoietin)
- ESR1 (estrogen receptor 1)
- ESR2 (estrogen receptor 2)
- GABBR1 (gamma-aminobutyric acid type B receptor subunit 1)
- GABRA3 (gamma-aminobutyric acid type A receptor subunit alpha3)
- GAD1 (glutamate decarboxylase 1)
- GLUD2 (glutamate dehydrogenase 2)
- GLUL (glutamate-ammonia ligase)
- FFAR1 (free fatty acid receptor 1)
- GRIA2 (glutamate ionotropic receptor AMPA type subunit 2)
- GRIA3 (glutamate ionotropic receptor AMPA type subunit 3)
- GRIK4 (glutamate ionotropic receptor kainate type subunit 4)
- GRIN2A (glutamate ionotropic receptor NMDA type subunit 2A)
- GRM3 (glutamate metabotropic receptor 3)
- HSPB1 (heat shock protein family B (small) member 1)
- HSPB2 (heat shock protein family B (small) member 2)
- CXCR2 (C-X-C motif chemokine receptor 2)
- IL10 (interleukin 10)
- INSR (insulin receptor)
- KCNJ10 (potassium inwardly rectifying channel subfamily J member 10)
- KCNK3 (potassium two pore domain channel subfamily K member 3)
- KNG1 (kininogen 1)
- LAMC2 (laminin subunit gamma 2)
- MAPT (microtubule associated protein tau)
- FOXO4 (forkhead box O4)
- MOG (myelin oligodendrocyte glycoprotein)
- MT-CO2 (mitochondrially encoded cytochrome c oxidase II)
- MYD88 (MYD88 innate immune signal transduction adaptor)
- NEUROD1 (neuronal differentiation 1)
- OPHN1 (oligophrenin 1)
- OTX1 (orthodenticle homeobox 1)
- PCP4 (Purkinje cell protein 4)
- PIK3CA (phosphatidylinositol-4,5-bisphosphate 3-kinase catalytic subunit alpha)
- PIK3CB (phosphatidylinositol-4,5-bisphosphate 3-kinase catalytic subunit beta)
- PIK3CD (phosphatidylinositol-4,5-bisphosphate 3-kinase catalytic subunit delta)
- PIK3CG (phosphatidylinositol-4,5-bisphosphate 3-kinase catalytic subunit gamma)
- PPARG (peroxisome proliferator activated receptor gamma)
- PPP1CB (protein phosphatase 1 catalytic subunit beta)
- PRKG2 (protein kinase cGMP-dependent 2)
- WNK3 (WNK lysine deficient protein kinase 3)
- MOK (MOK protein kinase)
- RASGRF1 (Ras protein specific guanine nucleotide releasing factor 1)
- RPS27A (ribosomal protein S27a)
- S100A10 (S100 calcium binding protein A10)
- SCN2A (sodium voltage-gated channel alpha subunit 2)
- SCN3A (sodium voltage-gated channel alpha subunit 3)
- SLC1A2 (solute carrier family 1 member 2)
- SLC12A1 (solute carrier family 12 member 1)
- SLC12A2 (solute carrier family 12 member 2)
- SLC18A2 (solute carrier family 18 member A2)
- STXBP1 (syntaxin binding protein 1)
- THBS1 (thrombospondin 1)
- TLR3 (toll like receptor 3)
- CRISP2 (cysteine rich secretory protein 2)
- UBC (ubiquitin C)
- UBE3A (ubiquitin protein ligase E3A)
- UCHL1 (ubiquitin C-terminal hydrolase L1)
- UROD (uroporphyrinogen decarboxylase)
- TUBA1A (tubulin alpha 1a)
- ALDH5A1 (aldehyde dehydrogenase 5 family member A1)
- EPM2A (EPM2A glucan phosphatase, laforin)
- GEMIN2 (gem nuclear organelle associated protein 2)
- NAPA (NSF attachment protein alpha)
- SUCLA2 (succinate-CoA ligase ADP-forming subunit beta)
- HSPB3 (heat shock protein family B (small) member 3)
- SCAF11 (SR-related CTD associated factor 11)
- NHERF2 (NHERF family PDZ scaffold protein 2)
- ZEB2 (zinc finger E-box binding homeobox 2)
- SV2A (synaptic vesicle glycoprotein 2A)
- SLC12A6 (solute carrier family 12 member 6)
- GPHN (gephyrin)
- TUBA1B (tubulin alpha 1b)
- TUBB3 (tubulin beta 3 class III)
- EHMT2 (euchromatic histone lysine methyltransferase 2)
- AP3M2 (adaptor related protein complex 3 subunit mu 2)
- SLC27A4 (solute carrier family 27 member 4)
- MAPK8IP3 (mitogen-activated protein kinase 8 interacting protein 3)
- SMG6 (SMG6 nonsense mediated mRNA decay factor)
- PUM2 (pumilio RNA binding family member 2)
- SLC7A11 (solute carrier family 7 member 11)
- CNTNAP2 (contactin associated protein 2)
- SRPX2 (sushi repeat containing protein X-linked 2)
- EEF2K (eukaryotic elongation factor 2 kinase)
- UBQLN1 (ubiquilin 1)
- DUOX2 (dual oxidase 2)
- EXOSC3 (exosome component 3)
- GAL (galanin and GMAP prepropeptide)
- ISYNA1 (inositol-3-phosphate synthase 1)
- WWOX (WW domain containing oxidoreductase)
- DUOX1 (dual oxidase 1)
- SMOX (spermine oxidase)
- RHOT1 (ras homolog family member T1)
- SLC17A6 (solute carrier family 17 member 6)
- NUFIP2 (nuclear FMR1 interacting protein 2)
- GAS5 (growth arrest specific 5)
- HSPBAP1 (HSPB1 associated protein 1)
- ALG13 (ALG13 UDP-N-acetylglucosaminyltransferase subunit)
- TMX1 (thioredoxin related transmembrane protein 1)
- SPZ1 (spermatogenic leucine zipper 1)
- TMEM25 (transmembrane protein 25)
- HSPB6 (heat shock protein family B (small) member 6)
- ACMSD (aminocarboxymuconate semialdehyde decarboxylase)
- OR2AG1 (olfactory receptor family 2 subfamily AG member 1)
- PRSS55 (serine protease 55)
- CALHM1 (calcium homeostasis modulator 1)
- ELFN1 (extracellular leucine rich repeat and fibronectin type III domain containing 1)
- MIR125A (microRNA 125a)
- MIR134 (microRNA 134)
- MIR34C (microRNA 34c)
- C20orf181 (chromosome 20 putative open reading frame 181)
- MTCO2P12 (MT-CO2 pseudogene 12)

UMLS: C4317109
